GO term: negative regulation of ruffle assembly
Species: Mus musculus
Database: Gene Ontology annotations
Description: Any process that stops, prevents or reduces the frequency, rate or extent of ruffle assembly.
Identifier: GO:1900028
Synonyms: down regulation of membrane ruffle formation; down regulation of membrane ruffling; negative regulation of membrane ruffle formation; negative regulation of membrane ruffling
Parent terms: is a negative regulation of plasma membrane bounded cell projection assembly; is a regulation of ruffle assembly
Regulates: negatively regulates ruffle assembly
Aspect: biological process
Evidence codes: IBA biological aspect of ancestor; IDA direct assay; IEA electronic annotation; IMP mutant phenotype; ISO sequence orthology

Genes annotated directly (6):
- Arhgap24 (Rho GTPase activating protein 24): acts upstream of or within, IMP (occurs in podocyte) PMID:21911940 | involved in, IBA
- Kank1 (KN motif and ankyrin repeat domains 1): involved in, IEA; ISO
- Stap1 (signal transducing adaptor family member 1): involved in, IMP PMID:19100238
- Pfn2 (profilin 2): involved in, IMP PMID:23153535; IEA; ISO
- Evl (Ena-vasodilator stimulated phosphoprotein): involved in, ISO
- Tacstd2 (tumor-associated calcium signal transducer 2): involved in, IDA PMID:22194864
